Gene list: GOBP_ANTIGEN_PROCESSING_AND_PRESENTATION
Species: Homo sapiens
Database: MSigDB 2026.2.Hs, GO biological process
Description: antigen processing and presentation
Exact source: GO:0019882

Members (104):
ACE, AP3B1, ARL8B, AZGP1, B2M, CALR, CCL19, CCL21, CCR7, CD1A, CD1B, CD1C, CD1D, CD1E, CD209, CD68, CD74, CD8A, CLEC4A, CLEC4M, CST7, CTSD, CTSE, CTSF, CTSH,
CTSL, CTSS, CTSV, DNM2, ERAP1, ERAP2, FCER2, FCGR2B, HFE, HLA-A, HLA-B, HLA-C, HLA-DMA, HLA-DMB, HLA-DOA, HLA-DOB, HLA-DPA1, HLA-DPB1, HLA-DQA1, HLA-DQA2, HLA-DQB1, HLA-DQB2, HLA-DRA, HLA-DRB1, HLA-DRB3,
HLA-DRB4, HLA-DRB5, HLA-E, HLA-F, HLA-G, HLA-H, IDE, IFI30, IGHE, IKBKB, LGMN, LILRB2, LNPEP, MARCHF1, MARCHF8, MFSD6, MPEG1, MR1, NOD1, NOD2, PDIA3, PIKFYVE, PSMB10, PYCARD, RAB10,
RAB27A, RAB32, RAB33A, RAB34, RAB35, RAB3B, RAB3C, RAB4A, RAB5B, RAB6A, RAB8B, RAET1E, RAET1G, RAET1L, RFTN1, SAR1B, SLC11A1, TAP1, TAP2, TAPBP, TAPBPL, THBS1, TREM2, ULBP1, ULBP2,
ULBP3, WAS, WDFY4, YTHDF1
